# transforming growth factor beta receptor signaling pathway (GO:0007179)

Organism: Drosophila melanogaster
Source: FlyEnrichr library GO Biological Process GeneRIF
Set type: genes linked to the term through PubMed papers that mention both

Genes (15):
- Actbeta (Activin-beta)
- dpp (decapentaplegic)
- Gfrl (Glial cell line-derived neurotrophic family receptor-like)
- GluRIIA (Glutamate receptor IIA)
- GluRIIB (Glutamate receptor IIB)
- hh (hedgehog)
- Inx2 (Innexin 2)
- mav (maverick)
- myo (myoglianin)
- put (punt)
- Ret (Ret oncogene)
- Tak1 (TGF-beta activated kinase 1)
- TER94 (Transitional endoplasmic reticulum 94)
- tkv (thickveins)
- yki (yorkie)
